depressed nasal tip
Homo sapiens, Harmonizome dataset HPO Gene-Disease Associations

Decreased distance from the nasal tip to the nasal base. (Human Phenotype Ontology, HP_0000437)

Link: http://compbio.charite.de/hpoweb/showterm?id=HP:0000437
Set type: phenotype
Association: gene-phenotype associations by mapping disease genes to disease phenotypes
Measurement: association by data aggregation

Genes (10):
- CILK1 (ciliogenesis associated kinase 1)
- COLEC11 (collectin subfamily member 11)
- DOK7 (docking protein 7)
- KDM6A (lysine demethylase 6A)
- KMT2D (lysine methyltransferase 2D)
- MYCN (MYCN proto-oncogene, bHLH transcription factor)
- PTCH1 (patched 1)
- RAPSN (receptor associated protein of the synapse)
- TGIF1 (TGFB induced factor homeobox 1)
- TP63 (tumor protein p63)
